Organism: Homo sapiens
Source: Enrichr library Rummagene transcription factors
Set type: gene sets mined from supplementary tables of open-access papers
Resource: https://rummagene.com/

Genes (95):
DHRS2, RFPL1, CCNA1, TRIM77, TRIM64, TRIM49B, KCNAB2, CCL3L1, HBEGF, FAM90A18, CCL3, MBD3L3, FRG2C, CHML, SPINK1, MRAP2, H3C14, MBD3L5, SRSF8, FAM90A5, RFPL3, PLA2G5, RFPL2, TRIM64B, MYB,
CACNA1F, FAM90A27P, TRIM51G, CXCL9, FLRT3, FRG2B, TRIM43B, CLDN14, FAM90A23, FAM90A24, FAM90A2P, RBBP6, FAM90A1, FRG2, SLC34A2, FAM90A7, TRIM63, SIAH1, MBD3L2, PNP, FOXP2, FAM90A17, SNX22, FAM90A26, CCL18,
KHDC1, KHDC1L, USP29, TRIM64C, RFPL4AL1, MBD3L4, TRIM49C, DKK2, TRIM43, RFPL4A, GFRA2, TRIM51, NT5C1B-RDH14, TNRC6C, FAM90A15, JAKMIP3, FAM90A9, FAM90A19, CCDC30, TRIM49, TRIM49D1, DGKE, MBD3L2B, FAM90A8, H3C2,
FAM90A20, RBBP8NL, FAM90A14, FAM90A12, RFPL4B, NT5C1B, TNFSF14, SNAI1, H3C13, PPP4R4, ESM1, FAM90A22, FAM90A16, TRIM49D2, H3C15, GRAMD1C, FAM90A13, FAM90A10, CCL3L3, ZSCAN4

Gene set: PMC5323140-oncotarget-07-65090-s002.xlsx-DUX4 ONLY-Gene Symbol Db2Db DUX4
Study: PMC5323140
